Relations of Homo sapiens G3BP1 in curated interaction databases, through Pathway Commons (part 1 of 2)

G3BP1 interacts with AAAS (IntAct) [PMID 34901782]; AASDHPPT (IntAct) [PMID 34901782]; ACBD3 (BioGRID) [PMID 35831314]; ACE2 (BioGRID) [PMID 36057605]; ACTA1 (IntAct) [PMID 26184334]; ACTB (BioGRID) [PMID 35831314]; ACTBL2 (BioGRID) [PMID 26777405]; ACTR1A (BioGRID) [PMID 26777405]; ACTR1B (BioGRID) [PMID 26777405]; ADAR (IntAct/BioGRID) [PMID 18005740, 26777405]; ADD3 (BioGRID) [PMID 26344197]; ADSL (BioGRID) [PMID 26344197]; AFG3L2 (IntAct) [PMID 34901782]; AGO1 (BioGRID) [PMID 29395067]; AGO2 (BioGRID) [PMID 25681748, 26777405, 29395067]; AGO3 (BioGRID) [PMID 29395067]; AGPS (IntAct) [PMID 34901782]; AHCY (IntAct) [PMID 28877994]; ALDH18A1 (BioGRID) [PMID 26777405]; ALDH3A2 (IntAct) [PMID 34901782]; ANKRD17 (BioGRID) [PMID 29395067]; ANLN (BioGRID) [PMID 31586073]; ANP32E (BioGRID) [PMID 26777405]; ANXA1 (BioGRID) [PMID 26777405]; ANXA6 (BioGRID) [PMID 26777405].
G3BP1 interacts with ANXA7 (BioGRID) [PMID 26777405]; APEX1 (BioGRID) [PMID 26777405]; APOBEC3B (BioGRID) [PMID 34004371]; APP (BioGRID) [PMID 21832049]; AR (BioGRID) [PMID 32814769]; ARHGAP24 (BioGRID) [PMID 36168627]; ARL8B (IntAct) [PMID 34901782]; ARMC5 (BioGRID) [PMID 35687106]; ARPC1A (IntAct) [PMID 34901782]; ARPC1B (BioGRID) [PMID 26777405]; ARRB1 (IntAct/BioGRID) [PMID 17620599]; ASCC3 (IntAct/BioGRID) [PMID 19615732]; ATAD2 (BioGRID) [PMID 26777405]; ATAD3A (IntAct/BioGRID) [PMID 26777405, 34901782]; ATP1A1 (IntAct) [PMID 34901782]; ATP1B3 (IntAct) [PMID 34901782]; ATP2A2 (IntAct) [PMID 34901782]; ATP5F1A (BioGRID) [PMID 26777405]; ATP5ME (IntAct) [PMID 34901782]; ATP5MG (IntAct) [PMID 34901782]; ATP5PB (IntAct) [PMID 34901782]; ATP5PD (IntAct) [PMID 34901782]; ATP5PO (IntAct) [PMID 34901782]; ATXN2 (IntAct/BioGRID) [PMID 23209657, 26184334, 26777405, 29395067]; ATXN2L (IntAct/BioGRID) [PMID 19615732, 23209657, 24981860, 26777405, 29395067].
G3BP1 interacts with AURKA (BioGRID) [PMID 32989298]; AURKB (BioGRID) [PMID 31586073]; BAG3 (BioGRID) [PMID 26777405]; BANF1 (BioGRID) [PMID 26777405]; BAP1 (BioGRID) [PMID 35446349]; BCCIP (BioGRID) [PMID 35831314]; BCL7C (IntAct/BioGRID) [PMID 26496610]; BIN1 (IntAct) [PMID 37100772]; BIRC3 (BioGRID) [PMID 30948266]; BLMH (IntAct/BioGRID) [PMID 26496610]; BMI1 (IntAct/BioGRID) [PMID 24457600, 34316702]; BRAT1 (BioGRID) [PMID 26777405]; BRD4 (BioGRID) [PMID 31239290]; BRD7 (BioGRID) [PMID 30940648]; BTF3 (BioGRID) [PMID 33644029]; BTRC (BioGRID) [PMID 36199071]; C1QBP (IntAct) [PMID 26184334]; CAD (IntAct) [PMID 34901782]; CALCOCO2 (BioGRID) [PMID 36692217]; CALML5 (BioGRID) [PMID 24981860, 26777405]; CAND1 (IntAct/BioGRID) [PMID 21145461]; CAP1 (BioGRID) [PMID 26777405]; CAPRIN1 (IntAct/BioGRID) [PMID 17210633, 18005740, 24981860, 25784705, 26777405, 27022092 and 8 more]; CAPZA2 (BioGRID) [PMID 26777405]; CAPZB (BioGRID) [PMID 35271311].
G3BP1 interacts with CARHSP1 (BioGRID) [PMID 26777405]; CBFB (BioGRID) [PMID 26777405]; CBX1 (BioGRID) [PMID 26777405]; CC2D1B (BioGRID) [PMID 35831314]; CCDC8 (BioGRID) [PMID 24711643]; CCDC9B (BioGRID) [PMID 26777405]; CCNF (BioGRID) [PMID 30254149, 36114006]; CCT3 (BioGRID) [PMID 26777405]; CCT6A (BioGRID) [PMID 26777405]; CCT7 (IntAct) [PMID 34901782]; CDC34 (BioGRID) [PMID 29564676]; CDC37 (BioGRID) [PMID 35831314]; CDC5L (BioGRID) [PMID 26777405]; CDC73 (BioGRID) [PMID 26777405]; CDK1 (IntAct/BioGRID) [PMID 26777405, 34901782]; CELF1 (BioGRID) [PMID 26777405, 29395067]; CENATAC (IntAct/BioGRID) [PMID 26496610]; CENPB (BioGRID) [PMID 26777405]; CENPF (IntAct/BioGRID) [PMID 26496610]; CFL1 (BioGRID) [PMID 26777405]; CFTR (IntAct) [PMID 31324722, 36012204]; CHCHD2P9 (IntAct) [PMID 24981860]; CHCHD3 (BioGRID) [PMID 26777405]; CHD3 (BioGRID) [PMID 28977666]; CHD4 (BioGRID) [PMID 28977666].
G3BP1 interacts with CHMP4B (BioGRID) [PMID 31586073]; CHMP4C (BioGRID) [PMID 31586073]; CHORDC1 (BioGRID) [PMID 26777405]; CIP2A (BioGRID) [PMID 26777405]; CIT (BioGRID) [PMID 26777405, 31586073]; CKMT2 (BioGRID) [PMID 35271311]; CLIC4 (BioGRID) [PMID 26777405]; CLIP1 (BioGRID) [PMID 35271311]; CLNS1A (IntAct/BioGRID) [PMID 19615732]; CLPX (IntAct) [PMID 34901782]; CMTR1 (BioGRID) [PMID 30320910]; CNN3 (BioGRID) [PMID 26777405]; CNOT1 (BioGRID) [PMID 26777405, 29395067]; CNOT10 (BioGRID) [PMID 29395067]; CNOT2 (BioGRID) [PMID 29395067]; COASY (IntAct) [PMID 34901782]; COIL (IntAct) [PMID 34901782]; COMMD3 (IntAct/BioGRID) [PMID 30833792]; COPA (IntAct/BioGRID) [PMID 34901782, 35831314]; COPB2 (BioGRID) [PMID 35831314]; COPS5 (IntAct/BioGRID) [PMID 21145461]; COQ8A (IntAct) [PMID 34901782]; CORO1B (BioGRID) [PMID 26777405]; COX4I1 (IntAct) [PMID 34901782]; COX5A (IntAct/BioGRID) [PMID 26496610, 34901782].
G3BP1 interacts with CPEB4 (BioGRID) [PMID 29395067]; CPSF3 (BioGRID) [PMID 26777405]; CPSF6 (IntAct/BioGRID) [PMID 26777405, 34901782]; CPSF7 (BioGRID) [PMID 26777405]; CRB1 (IntAct) [PMID 26184334]; CROCC (IntAct/BioGRID) [PMID 26496610]; CRYAB (BioGRID) [PMID 26777405]; CRYBG1 (BioGRID) [PMID 35831314]; CSDE1 (IntAct/BioGRID) [PMID 26777405, 29395067, 34901782]; CSE1L (IntAct/BioGRID) [PMID 26777405, 34901782]; CSK (IntAct/BioGRID/HPRD) [PMID 15743820]; CSNK1G2 (IntAct/BioGRID) [PMID 26496610]; CSNK2A2 (BioGRID) [PMID 35271311]; CSTF1 (BioGRID) [PMID 26777405]; CTNNA2 (BioGRID) [PMID 26777405]; CTNNB1 (BioGRID) [PMID 27684187]; CTNNBL1 (IntAct/BioGRID) [PMID 26496610]; CTNND1 (IntAct/BioGRID) [PMID 26777405, 34901782]; CTSC (IntAct/BioGRID) [PMID 26496610, 34901782]; CTSD (IntAct) [PMID 34901782]; CTTN (IntAct) [PMID 28877994]; CTTNBP2NL (BioGRID) [PMID 26777405, 35831314]; CUL1 (IntAct/BioGRID) [PMID 21145461]; CUL3 (IntAct/BioGRID) [PMID 21145461]; CUL4A (BioGRID) [PMID 32235678].
G3BP1 interacts with CWC22 (BioGRID) [PMID 26777405]; CYLD (BioGRID) [PMID 27591049]; DAZAP1 (BioGRID) [PMID 26777405]; DAZL (BioGRID) [PMID 29395067]; DBN1 (IntAct) [PMID 34901782]; DBNL (BioGRID) [PMID 35831314]; DCD (BioGRID) [PMID 26777405]; DCP1B (IntAct/BioGRID) [PMID 26184334, 35271311]; DCTN1 (BioGRID) [PMID 35831314]; DDIT3 (IntAct) [PMID 34799561]; DDRGK1 (BioGRID) [PMID 32807901]; DDX1 (BioGRID) [PMID 26777405]; DDX18 (IntAct) [PMID 34901782]; DDX19A (BioGRID) [PMID 26777405]; DDX21 (IntAct/BioGRID) [PMID 26777405, 34901782]; DDX3X (IntAct/BioGRID) [PMID 26777405, 29395067, 34901782]; DDX47 (BioGRID) [PMID 26777405]; DDX5 (IntAct) [PMID 34901782]; DDX50 (BioGRID) [PMID 26777405]; DDX6 (IntAct/BioGRID) [PMID 20639877, 26184334, 26777405, 29395067]; DHX30 (IntAct/BioGRID) [PMID 26777405, 34901782]; DHX36 (BioGRID) [PMID 24651521]; DHX40 (IntAct/BioGRID) [PMID 19615732]; DHX9 (IntAct) [PMID 26184334]; DKC1 (BioGRID) [PMID 26777405].
G3BP1 interacts with DLD (IntAct/BioGRID) [PMID 29128334]; DNAJA1 (BioGRID) [PMID 26777405]; DNAJC8 (BioGRID) [PMID 26777405]; DOT1L (BioGRID) [PMID 35850772]; DPYSL2 (BioGRID) [PMID 26777405]; DPYSL3 (BioGRID) [PMID 26777405]; DSP (IntAct/BioGRID) [PMID 26777405, 34901782]; DST (BioGRID) [PMID 26777405]; DSTN (BioGRID) [PMID 26777405]; DTX1 (IntAct/BioGRID) [PMID 21988832]; DTX3L (BioGRID) [PMID 26777405]; DUSP6 (IntAct/BioGRID) [PMID 31980649]; DYNC1H1 (IntAct) [PMID 34901782]; DYNLL2 (BioGRID) [PMID 26777405]; ECT2 (BioGRID) [PMID 31586073]; EDC3 (IntAct) [PMID 26184334]; EDC4 (BioGRID) [PMID 22863883, 26777405]; EFTUD2 (IntAct/BioGRID) [PMID 28515276, 34901782]; EGFR (BioGRID) [PMID 28065597]; EIF2A (BioGRID) [PMID 26777405]; EIF2AK2 (IntAct/BioGRID) [PMID 25784705, 33495715, 34901782]; EIF2B3 (BioGRID) [PMID 22863883]; EIF2S2 (BioGRID) [PMID 26777405]; EIF3A (BioGRID) [PMID 26777405, 35271311]; EIF3B (BioGRID) [PMID 26777405, 35271311].
G3BP1 interacts with EIF3C (IntAct/BioGRID) [PMID 22863883, 34901782]; EIF3D (BioGRID) [PMID 26777405]; EIF3E (IntAct/BioGRID) [PMID 26777405, 34901782]; EIF3F (BioGRID) [PMID 26777405]; EIF3G (BioGRID) [PMID 26777405, 35271311]; EIF3H (BioGRID) [PMID 26777405]; EIF3I (BioGRID) [PMID 26777405, 35271311]; EIF3J (BioGRID) [PMID 26777405]; EIF3K (BioGRID) [PMID 26777405]; EIF3L (BioGRID) [PMID 26777405, 35271311]; EIF3M (BioGRID) [PMID 26777405]; EIF4A1 (BioGRID) [PMID 26777405]; EIF4B (BioGRID) [PMID 26777405]; EIF4E (IntAct/BioGRID) [PMID 18005740, 29395067]; EIF4ENIF1 (IntAct/BioGRID) [PMID 26184334, 29395067]; EIF4G1 (IntAct/BioGRID) [PMID 18005740, 19615732, 23209657, 26777405]; EIF4G2 (BioGRID) [PMID 26777405]; EIF4H (BioGRID) [PMID 26777405]; ELAVL1 (BioGRID) [PMID 19322201, 26777405]; ELAVL2 (BioGRID) [PMID 26777405]; EMD (BioGRID) [PMID 17620012]; EP300 (BioGRID) [PMID 33742100]; EPHA8 (IntAct/BioGRID) [PMID 21988832]; EPPK1 (BioGRID) [PMID 26777405]; ESR1 (IntAct/BioGRID) [PMID 21182205, 33731348].
G3BP1 interacts with ESYT1 (IntAct) [PMID 34901782]; ETF1 (BioGRID) [PMID 26777405]; EZH2 (BioGRID) [PMID 36517590]; FAF1 (IntAct/BioGRID) [PMID 19615732, 28443643]; FAF2 (BioGRID) [PMID 34739333]; FAM120A (BioGRID) [PMID 26777405]; FAM98A (IntAct/BioGRID) [PMID 26777405, 29395067, 34901782]; FANCD2 (BioGRID) [PMID 31180492]; FAU (BioGRID) [PMID 22863883]; FBL (BioGRID) [PMID 26777405]; FBP1 (BioGRID) [PMID 32041737]; FBXO25 (BioGRID) [PMID 23940030]; FBXO6 (BioGRID) [PMID 22268729]; FBXW7 (BioGRID) [PMID 33658012]; FBXW8 (BioGRID) [PMID 31343991]; FDFT1 (IntAct) [PMID 34901782]; FHL1 (BioGRID) [PMID 26777405]; FLNA (IntAct/BioGRID) [PMID 19615732]; FLNB (IntAct/BioGRID) [PMID 19615732, 26777405]; FMR1 (IntAct/BioGRID) [PMID 26777405, 29395067, 32525608]; FN1 (BioGRID) [PMID 19738201]; FNDC3B (BioGRID) [PMID 26777405]; FSCN1 (BioGRID) [PMID 26777405]; FTSJ3 (BioGRID) [PMID 26777405]; FUBP3 (BioGRID) [PMID 26777405, 29395067].
G3BP1 interacts with FXR1 (IntAct/BioGRID) [PMID 26777405, 29395067, 34901782]; FXR2 (IntAct/BioGRID) [PMID 24778252, 26184334, 26777405, 29395067, 34901782]; FYN (IntAct) [PMID 15743820]; FZR1 (BioGRID) [PMID 33306668]; G3BP2 (IntAct/BioGRID) [PMID 24981860, 26184334, 26186194, 26777405, 28514442, 29395067 and 3 more]; GABARAP (IntAct) [PMID 20562859]; GABARAPL1 (IntAct) [PMID 20562859]; GABARAPL2 (IntAct) [PMID 20562859]; GAPDH (IntAct/BioGRID) [PMID 30021884]; GCN1 (IntAct) [PMID 34901782]; GFM1 (IntAct) [PMID 34901782]; GFPT1 (BioGRID) [PMID 26777405]; GIGYF2 (BioGRID) [PMID 20696395]; GLUD1 (BioGRID) [PMID 35271311]; GNAI3 (IntAct) [PMID 34901782]; GNB2 (BioGRID) [PMID 26777405]; GNL2 (IntAct/BioGRID) [PMID 19615732]; GNL3 (BioGRID) [PMID 35271311]; GNS (IntAct) [PMID 34901782]; GPC1 (BioGRID) [PMID 27576135]; GPX4 (IntAct) [PMID 34901782]; GRN (IntAct) [PMID 34901782]; GRWD1 (IntAct) [PMID 34901782]; GSK3A (BioGRID) [PMID 27684187]; GTPBP4 (IntAct) [PMID 34901782].
G3BP1 interacts with H1-0 (BioGRID) [PMID 26777405]; H1-10 (BioGRID) [PMID 26777405]; H2AC18 (IntAct/BioGRID) [PMID 19615732]; H2AC19 (IntAct/BioGRID) [PMID 19615732]; H2AZ2 (BioGRID) [PMID 26777405]; H3C13 (BioGRID) [PMID 29104064]; H3C14 (BioGRID) [PMID 29104064]; H3C15 (BioGRID) [PMID 29104064]; HAT1 (IntAct/BioGRID) [PMID 19615732]; HDAC1 (IntAct) [PMID 34901782]; HDAC2 (BioGRID) [PMID 30737378, 35831314]; HDAC6 (IntAct/BioGRID) [PMID 18079183, 21532619, 32082291, 35676659]; HDLBP (BioGRID) [PMID 36244648]; HELZ (BioGRID) [PMID 26777405, 29395067]; HELZ2 (BioGRID) [PMID 26777405]; HEXA (IntAct) [PMID 34901782]; HEXIM1 (BioGRID) [PMID 29845934]; HIF1AN (IntAct) [PMID 29426014]; HLA-A (IntAct) [PMID 34901782]; HMGA1 (BioGRID) [PMID 26777405]; HMGB3 (BioGRID) [PMID 26777405]; HMGCS1 (IntAct) [PMID 34901782]; HMGN1 (BioGRID) [PMID 26777405]; HNRNPA1 (BioGRID) [PMID 22446626, 25324306]; HNRNPA3 (BioGRID) [PMID 26777405].
G3BP1 interacts with HNRNPAB (BioGRID) [PMID 26777405]; HNRNPD (BioGRID) [PMID 26318153]; HNRNPH2 (BioGRID) [PMID 26777405]; HNRNPK (BioGRID) [PMID 35831314]; HNRNPU (BioGRID) [PMID 22863883]; HNRNPUL1 (IntAct/BioGRID) [PMID 26777405, 34901782]; HSD17B4 (IntAct) [PMID 34901782]; HSP90AA1 (IntAct/BioGRID) [PMID 26184334, 26777405]; HSPA1A (BioGRID) [PMID 32687490]; HSPA1B (BioGRID) [PMID 32687490]; HSPA4 (BioGRID) [PMID 26777405]; HSPA5 (BioGRID) [PMID 36042349]; HSPA7 (BioGRID) [PMID 32687490]; HSPA9 (BioGRID) [PMID 26344197, 26777405]; HSPB1 (BioGRID) [PMID 35271311]; HSPD1 (BioGRID) [PMID 26777405]; HTT (IntAct/BioGRID) [PMID 25959826, 32814053]; IBTK (BioGRID) [PMID 29395067]; IFI16 (IntAct/BioGRID) [PMID 25665578]; IFI30 (BioGRID) [PMID 26344197]; IFIH1 (IntAct/BioGRID) [PMID 26496610]; IFRD2 (IntAct/BioGRID) [PMID 19615732]; IGF2BP1 (BioGRID) [PMID 26777405, 29395067, 35271311]; IGF2BP2 (BioGRID) [PMID 26777405, 29395067]; IGF2BP3 (BioGRID) [PMID 26777405, 35031058].
G3BP1 interacts with IK (BioGRID) [PMID 26777405]; IKBKE (IntAct) [PMID 17353931]; IKBKG (IntAct/BioGRID) [PMID 30561431]; IL7R (BioGRID) [PMID 23151878]; IMPDH2 (IntAct) [PMID 34901782]; INTS12 (BioGRID) [PMID 35271311]; IPO7 (BioGRID) [PMID 26777405]; IRF2 (IntAct/BioGRID) [PMID 30833792]; IRS4 (IntAct) [PMID 34901782]; ISG15 (BioGRID) [PMID 16009940]; ITGA4 (BioGRID) [PMID 22623428]; ITGB1 (BioGRID) [PMID 26777405]; ITK (IntAct) [PMID 15743820]; JADE1 (IntAct/BioGRID) [PMID 24981860]; JAK2 (IntAct) [PMID 15743820]; JMJD6 (IntAct) [PMID 24498420]; JUN (IntAct) [PMID 25609649]; JUP (IntAct) [PMID 34901782]; KANK2 (BioGRID) [PMID 26777405]; KAT7 (BioGRID) [PMID 24981860]; KCND3 (BioGRID) [PMID 17725712]; KCNK3 (IntAct) [PMID 36012204]; KHDRBS3 (BioGRID) [PMID 26777405]; KIF14 (BioGRID) [PMID 31586073]; KIF20A (BioGRID) [PMID 31586073].
G3BP1 interacts with KIF23 (BioGRID) [PMID 26777405, 31586073]; KIF2A (IntAct) [PMID 34901782]; KLF15 (IntAct/BioGRID) [PMID 35140242]; KLF16 (IntAct/BioGRID) [PMID 35140242]; KLF5 (IntAct/BioGRID) [PMID 35140242]; KLF8 (IntAct/BioGRID) [PMID 35140242]; KPNA1 (BioGRID) [PMID 26777405]; KPNA2 (IntAct/BioGRID) [PMID 26777405, 34901782]; KPNA6 (IntAct/BioGRID) [PMID 26777405, 34901782]; KPNB1 (BioGRID) [PMID 26777405]; KRI1 (IntAct/BioGRID) [PMID 19615732]; KRT18 (IntAct) [PMID 34901782]; LARP1 (BioGRID) [PMID 26777405]; LARP4 (BioGRID) [PMID 26777405, 29395067]; LARP4B (BioGRID) [PMID 29395067]; LARP7 (BioGRID) [PMID 29845934]; LBR (BioGRID) [PMID 26777405]; LCK (IntAct/BioGRID) [PMID 15743820]; LDHB (BioGRID) [PMID 26344197]; LEMD3 (BioGRID) [PMID 26777405]; LGALS7 (BioGRID) [PMID 24981860]; LGALS7B (BioGRID) [PMID 24981860]; LGALS9 (BioGRID) [PMID 31995728]; LIN28A (IntAct) [PMID 34816099]; LINC01554 (BioGRID) [PMID 30809309].
G3BP1 interacts with LMNA (BioGRID) [PMID 26777405]; LMNB1 (BioGRID) [PMID 35831314]; LPP (BioGRID) [PMID 26777405]; LRPAP1 (IntAct) [PMID 34901782]; LRRC59 (BioGRID) [PMID 32788342]; LRRK2 (IntAct) [PMID 31046837]; LRSAM1 (IntAct) [PMID 27615052]; LSM12 (IntAct/BioGRID) [PMID 26184334, 29395067]; LSM14A (IntAct/BioGRID) [PMID 26184334, 26777405, 29395067]; LSM14B (IntAct/BioGRID) [PMID 26184334, 26777405]; LSM2 (IntAct/BioGRID) [PMID 26184334, 35831314]; LSM3 (BioGRID) [PMID 26777405]; LTV1 (BioGRID) [PMID 35271311]; LUC7L (BioGRID) [PMID 26777405]; LUZP1 (BioGRID) [PMID 26777405]; MAB21L2 (IntAct/BioGRID) [PMID 30833792]; MACF1 (BioGRID) [PMID 26777405]; MACROH2A1 (IntAct) [PMID 34901782]; MAGEA4 (BioGRID) [PMID 26777405]; MAGED1 (BioGRID) [PMID 26777405]; MAGED2 (BioGRID) [PMID 26777405]; MAGOHB (BioGRID) [PMID 26777405]; MAP4 (BioGRID) [PMID 26777405]; MAP4K2 (BioGRID) [PMID 32640226]; MAP4K3 (BioGRID) [PMID 32640226].
G3BP1 interacts with MAP4K4 (BioGRID) [PMID 26777405]; MAPK13 (IntAct) [PMID 19135240]; MAPRE1 (BioGRID) [PMID 26777405]; MAPT (IntAct/BioGRID) [PMID 26269332, 35063084]; MARK3 (IntAct/BioGRID) [PMID 32707033]; MARS1 (BioGRID) [PMID 26777405]; MATR3 (IntAct/BioGRID) [PMID 34901782, 35831314]; MCM2 (BioGRID) [PMID 25963833, 35831314]; MCM4 (BioGRID) [PMID 26777405]; MCM5 (BioGRID) [PMID 26777405]; MCM7 (BioGRID) [PMID 26777405, 35831314]; MCMBP (IntAct) [PMID 34901782]; MCRIP1 (IntAct/BioGRID) [PMID 26184334, 29395067]; MCRIP2 (IntAct/BioGRID) [PMID 26184334, 29395067]; MEN1 (BioGRID) [PMID 35850772]; MEPCE (IntAct/BioGRID) [PMID 24981860]; METAP1 (BioGRID) [PMID 26777405]; METTL14 (BioGRID) [PMID 36597993]; MEX3A (BioGRID) [PMID 26777405]; MEX3B (BioGRID) [PMID 29395067]; MEX3C (IntAct) [PMID 22863774]; MFAP1 (BioGRID) [PMID 26777405]; MICALL2 (BioGRID) [PMID 36307841]; MKI67 (IntAct/BioGRID) [PMID 26777405, 26949251, 34901782]; MOB3C (BioGRID) [PMID 37536630].
G3BP1 interacts with MOSPD2 (IntAct) [PMID 29858488]; MOV10 (BioGRID) [PMID 22658674, 26777405]; MPP1 (IntAct/BioGRID) [PMID 26496610]; MRPL45 (IntAct/BioGRID) [PMID 19615732]; MSH6 (BioGRID) [PMID 26777405]; MSI2 (BioGRID) [PMID 26777405]; MTA2 (IntAct/BioGRID) [PMID 31980649]; MTHFD1 (BioGRID) [PMID 26777405]; MYBBP1A (IntAct) [PMID 34901782]; MYC (BioGRID) [PMID 29467282, 35013218]; MYCN (BioGRID) [PMID 35013218]; MYH10 (IntAct) [PMID 34901782]; MYO6 (BioGRID) [PMID 26777405]; NAA40 (BioGRID) [PMID 33916271]; NABP2 (BioGRID) [PMID 35831314]; NAPA (IntAct) [PMID 28877994]; NAPG (IntAct) [PMID 28877994]; NBR1 (BioGRID) [PMID 36692217]; NCAPD2 (BioGRID) [PMID 35831314]; NCBP1 (IntAct) [PMID 32960270]; NDN (IntAct/BioGRID) [PMID 32529326]; NDUFA8 (IntAct) [PMID 34901782]; NEDD8 (BioGRID) [PMID 27381497]; NEXN (BioGRID) [PMID 26777405]; NFX1 (BioGRID) [PMID 31059266].